# proteasome core complex assembly

Organism: Schizosaccharomyces pombe
Source: Gene Ontology annotations
Aspect: biological process
Evidence codes: IDA direct assay

The aggregation, arrangement and bonding together of a mature, active 20S proteasome core particle complex that does not contain any regulatory particles.

Genes annotated directly (1):
- ump1 (proteasome maturation factor Ump1): involved in, IDA PMID:39473973

Identifier: GO:0080129
Synonyms: 20S proteasome assembly
Parent terms: is a proteasome assembly
